Organism: Homo sapiens
Source: Enrichr library Rare Diseases AutoRIF ARCHS4 Predictions
Set type: genes associated with a disease
Resource: https://amp.pharm.mssm.edu/geneshot/

Genes (200):
ABCA7, ABTB1, AC018755.18, ACSL1, ADAM8, ADGRE2, ADGRE5, ADGRG3, ADORA2A, AKNA, ALOX5, AOAH, AP5B1, APBB1IP, APOBR, AQP9, ARAP1, ARHGAP25, ARHGAP27, ARHGAP30, ARHGAP4, ARHGAP45, ARHGAP9, ARHGEF1, ARRB2,
BCL3, BCL6, C5AR1, CCDC88B, CCR1, CD300LB, CEACAM3, CFP, CHST15, CLEC4E, CORO1A, CSF2RB, CSK, CTDSP1, CTSS, CXCR1, CYBA, CYTH1, CYTH4, DENND4B, DHX58, DOCK2, DOK3, DPEP2, EFHD2,
EHBP1L1, EHD1, ELF4, ELL, EVI2B, FGR, FMNL1, FPR1, FPR2, GBP2, GLIPR2, GLT1D1, GMIP, GNAI2, GPSM3, GRK2, GRK6, HCK, HCLS1, HK3, HLA-A, HLA-B, HLA-C, HLA-E, HRH2,
IL10RA, IL17RA, IL6R, ISY1-RAB43, ITGAM, ITGAX, KLF13, LAPTM5, LCP1, LCP2, LGALS9, LILRA1, LILRA3, LILRA6, LILRB2, LILRB3, LITAF, LRCH4, LRRC25, LSP1, LYN, MAN2B1, MAP3K3, MCL1, MGAT1,
MMP25, MPEG1, MSRB1, MX2, MYD88, MYO1F, MYO1G, MYO9B, NADK, NAMPT, NBEAL2, NCF1, NCF1B, NCF1C, NCF2, NCF4, NCKAP1L, NFAM1, NFKB1, NFKB2, NINJ1, NLRC5, NOD2, OGFR, OSCAR,
P2RY13, PBX2, PIK3AP1, PIK3CD, PIK3R5, PILRA, PLBD1, PLCB2, PLEKHO2, PPM1M, PPP1R18, PRKCD, PROK2, PTAFR, PTK2B, PTPN6, R3HDM4, RASSF5, RELB, RELT, RGS14, RHOG, RIN3, RNF19B, RPS6KA1,
SBNO2, SECTM1, SELPLG, SH3BP1, SHKBP1, SIGLEC5, SIGLEC9, SIRPA, SIRPB1, SIRPB2, SLC15A3, SLC6A6, SMAP2, SPI1, STAT5A, STAT5B, STAT6, STK40, STX11, STXBP2, SUN2, TAP1, TCIRG1, TGFB1, THEMIS2,
TLR2, TLR4, TLR8, TNFAIP2, TNFRSF10C, TNFRSF14, TNFRSF1B, TNIP1, TRAF1, TRAPPC14, TREM1, TRIM25, TYK2, TYMP, UNC13D, UNC93B1, VASP, VAV1, VNN2, VSIR, WAS, WIPF1, XPO6, ZC3H12A, ZDHHC18

Set: Myxozoa
